Organism: Homo sapiens
Source: Enrichr library Jensen COMPARTMENTS
Set type: proteins located in a subcellular compartment
Resource: http://compartments.jensenlab.org/

Genes (22):
AMT, AURKB, CAB39, CDC14A, CDC5L, CDC7, CDK1, CETN3, CNTRL, IDS, INCENP, MZT1, PLK1, SFI1, TMEM63C, TUBGCP2, TUBGCP3, TUBGCP4, TUBGCP5, TUBGCP6, UBQLN1, UBQLN2

Gene set: Mitotic spindle pole body
